Organism: Homo sapiens
Source: GenCC gene-disease validity submissions

Genes (1):
- RPS29 (ribosomal protein S29): strong (autosomal dominant, Labcorp Genetics (formerly Invitae)) PMID:24829207 PMID:26136524; moderate (autosomal dominant, PanelApp Australia) PMID:24829207

Disease: Diamond-Blackfan anemia 13
Identifier: MONDO:0014394
